Transcription factor: NXF1 (nuclear RNA export factor 1)
Species: Homo sapiens
Database: TFLink, small- and large-scale evidence

Targets (2):
- HNRNPU (heterogeneous nuclear ribonucleoprotein U)
- HNRNPUL1 (heterogeneous nuclear ribonucleoprotein U like 1)
